regulation of hemopoiesis
Xenopus laevis, Gene Ontology annotations

Any process that modulates the frequency, rate or extent of hemopoiesis.

Identifier: GO:1903706
Synonyms: regulation of blood cell biosynthesis; regulation of blood cell formation; regulation of haemopoiesis; regulation of hematopoiesis
Parent terms: is a regulation of immune system process; is a regulation of cell development; is a regulation of multicellular organismal development
Regulates: regulates hemopoiesis
Child terms with annotated genes: regulation of myeloid cell differentiation (23); regulation of leukocyte differentiation (21); negative regulation of hemopoiesis (8); positive regulation of hemopoiesis (8); regulation of osteoclast development (4)
Aspect: biological process
Evidence codes: IEA electronic annotation

Genes annotated directly (1):
- notch3.L (notch 3 L homeolog): acts upstream of or within, IEA

Further genes annotated to more specific terms (34):
ambra1.S, bcl6.L, bcl6.S, brd4.L, brd4.S, csf3.L, csf3.S, ets1.S, fbn1.L, fbn1.S, fbxw7.L, fbxw7.S, foxo3.L, gpr137b.L, klhl25.L, mturn.S, pithd1.L, prmt1.L, prmt1.S, qki.L, qki.S, rbm15.L, rbm15.S, sh3rf1.S, skic8.L,
sox12.S, tesc.L, tgfb1.L, tmem178a.S, ventx1.L, zfp36l2.L, zfp36l2.S, zfpm1.L, zfpm1.S
